dbGAP Gene-Trait Associations
Organism: Homo sapiens
Source: Harmonizome
Gene-trait associations curated from genetic association studies

Exfoliation Syndrome: LOXL1
  OMIM mapping confirmed by DO. [SN]. (Human Disease Ontology, DOID_13641)
Amygdala: DOK5
  The one of the four basal ganglia in each cerebral hemisphere that is part of the limbic system and consists of an almond-shaped mass of gray matter in the anterior extremity of the temporal lobe. (BRENDA Tissue and Enzyme Source Ontology, BTO_0001042)
Goiter: CAPZB, FAM227B, FGF7
  Enlargement of the THYROID GLAND that may increase from about 20 grams to hundreds of grams in human adults. Goiter is observed in individuals with normal thyroid function (euthyroidism), thyroid deficiency ( HYPOTHYROIDISM), or hormone overproduction ( HYPERTHYROIDISM). Goiter may be congenital or acquired, sporadic or endemic ( GOITER, ENDEMIC). (Experimental Factor Ontology, EFO_0004283)
Cystatin C: UBE2Q2, SLC7A9, DACH1, ATXN2
Oocytes: GRIN2B, NPR3
Cholangitis, Sclerosing: MST1
Alopecia Areata: IL2RA, STX17
  A hypersensitivity reaction type II disease resulting in the loss of hair on the scalp and elsewhere on the body initially causing bald spots. (Human Disease Ontology, DOID_986)
Stevens-Johnson Syndrome: POU5F1, PSORS1C1
Lysine: PRKN
Exploratory Behavior: NRXN1
  The tendency to explore or investigate a novel environment. It is considered a motivation not clearly distinguishable from curiosity. (Experimental Factor Ontology, EFO_0004316)
Dupuytren Contracture: EPDR1, EIF3E, DUXA, WNT2, TIMP2
  An abnormality of the hand resulting from contracture of the palmar fascia with a fixed flexion deformity of the metacarpophalangeal (MCP) joints and the proximal interphalangeal (PIP) joints. (Human Phenotype Ontology, HP_0005679)
Germinoma: DMRT1
  A germ cell cancer that lacks histologic differentiation. It usually refers to a tumor in the brain. (Human Disease Ontology, DOID_3304)
Docosahexaenoic Acids: GPC5
Narcolepsy: TRA, CHKB, CPT1B
  A sleep disorder that involves an excessive urge to sleep at inappropriate times, such as while at work. (Human Disease Ontology, DOID_8986)
Risperidone: MEIS2, CNTNAP5, ATF7IP2, TRPM1
  A member of the class of pyridopyrimidines that is 2-methyl-6,7,8,9-tetrahydropyrido[1,2-a]pyrimidin-4-one carrying an additional 2-[4-(6-fluoro-1,2-benzoxazol-3-yl)piperidin-1-yl]ethyl group at position 2. (Chemical Entities of Biological Interest Ontology, CHEBI_8871)
Sphingolipids: ATP10D, RAB3IL1, APOC1P1, TM4SF5, ZNF101, CNTNAP4
Receptors, Transferrin: SIK3, PAFAH1B2
  disease cluster belonging to disease group metabolic (Genetic Association Database)
Osteoarthritis: MCF2L, COG5
  A progressive, degenerative joint disease, the most common form of arthritis, especially in older persons. The disease is thought to result not from the aging process but from biochemical changes and biomechanical stresses affecting articular cartilage. In the foreign literature it is often called osteoarthrosis deformans. (Experimental Factor Ontology, EFO_0002506)
Anticoagulants: F5, PROCR, MYH15, PCGF3, CD82
carbohydrate-deficient transferrin [Supplementary Concept]: TF, HFE, SRPRB
  trait belonging to MESH category other (Database of Genotypes and Phenotypes)
Lymphocyte Count: PRKAA2, S100B
  A quantification of lymphocytes in blood. (Experimental Factor Ontology, EFO_0004587)
Gallstones: ABCG8, ABCG5
  Solid crystalline precipitates in the BILIARY TRACT, usually formed in the GALLBLADDER, resulting in the condition of CHOLELITHIASIS. Gallstones, derived from the BILE, consist mainly of calcium, cholesterol, or bilirubin. (Experimental Factor Ontology, EFO_0004210)
Azoospermia: SOX5, HLA-DRA
  A condition of suboptimal concentration of SPERMATOZOA in the ejaculated SEMEN to ensure successful FERTILIZATION of an OVUM. In humans, oligospermia is defined as a sperm count below 20 million per milliliter semen. (Experimental Factor Ontology, EFO_0000279)
Tamoxifen: LRMDA
  A stilbenoid that has formula C26H29NO. (Chemical Entities of Biological Interest Ontology, CHEBI_41774)
Visual Cortex: GPCPD1
  The area of the occipital lobe of the cerebral cortex concerned with vision; it consists of the first visual area or striate cortex (Brodmann's area 17) and two other areas, the second visual area or parastriate area (Brodmann's area 18) and the third visual area or peristriate area (Brodmann's area 19). (BRENDA Tissue and Enzyme Source Ontology, BTO_0001857)
Idiopathic Pulmonary Fibrosis: TERT
  Chronic and progressive fibrosis of the lung parenchyma of unknown cause. (Experimental Factor Ontology, EFO_0000768)
Infertility, Male: PDE3A, CRACR2A
Leukopenia: MCPH1, ALPK1
  decrease in no. of leukocytes (Experimental Factor Ontology, EFO_0004233)
Phenylalanine: ATP2B2
Otosclerosis: RELN
  Formation of spongy bone in the labyrinth capsule which can progress toward the STAPES (stapedial fixation) or anteriorly toward the COCHLEA leading to conductive, sensorineural, or mixed HEARING LOSS. Several genes are associated with familial otosclerosis with varied clinical signs. (Experimental Factor Ontology, EFO_0004213)
